Organism: Mus musculus
Source: Enrichr library MGI Mammalian Phenotype 2017
Set type: genes associated with a phenotype

Genes (35):
Cacna2d2, Ccdc88a, Clp1, Cpap, Dmrta2, Ebf2, Eif4h, Fev, Gdf15, Glra1, Hgs, Insm1, Islr2, Kif1b, Klk6, Lhx6, Llgl1, Magoh, Mecp2, Ncoa6, Ntf3, Pantr2, Pcdh9, Prkab1, Prnp,
Ptpn6, Pura, Sox10, Srrm4, Trp73, Vegfa, Zbtb18, Zdhhc13, Zdhhc17, Zic2

Set: MP:0008948 decreased neuron number
